Phenotype: increased Deiters cell number
Species: Mus musculus
Database: Mouse Genome Informatics, Mammalian Phenotype annotations of single-gene genotypes
Description: increased number of the supporting cells of the spiral organ which are attached to the basement membrane and receive the hair cells between their free extremities
Identifier: MP:0004840
Synonyms: extra Deiters cells; extra row(s) of Deiters cells; supernumerary Deiters cells
Parent terms: is a abnormal Deiters cell morphology

Genes whose perturbation gives this phenotype (3):
- Fgfr3 (fibroblast growth factor receptor 3): Fgfr3<tm1Dor>/Fgfr3<tm1Dor> PMID:8630492; Fgfr3<tm1Dor>/Fgfr3<tm1Dor> PMID:17117437
- Nr2f1 (nuclear receptor subfamily 2, group F, member 1): Nr2f1<tm1Mjts>/Nr2f1<tm1Mjts> PMID:16914494
- Spry2 (sprouty RTK signaling antagonist 2): Spry2<tm1.1Mrt>/Spry2<tm1.1Mrt> PMID:15809037
